snx7
Danio rerio, FishEnrichr library GO Biological Process 2018

Set type: genes annotated to a Gene Ontology biological process

Genes (53):
- pimr144 (Pim proto-oncogene, serine/threonine kinase, related 144)
- pimr158 (Pim proto-oncogene, serine/threonine kinase, related 158)
- pimr151 (Pim proto-oncogene, serine/threonine kinase, related 151)
- mcl1a (MCL1 apoptosis regulator, BCL2 family member a)
- ret (ret proto-oncogene receptor tyrosine kinase)
- ephb2b (eph receptor B2b)
- si:dkey-80c24
- pimr167 (Pim proto-oncogene, serine/threonine kinase, related 167)
- LOC101883541 (serine/threonine-protein kinase pim-1)
- pimr130 (Pim proto-oncogene, serine/threonine kinase, related 130)
- pimr152 (Pim proto-oncogene, serine/threonine kinase, related 152)
- ddr1 (discoidin domain receptor tyrosine kinase 1)
- ephb2a (eph receptor B2a)
- pimr168 (Pim proto-oncogene, serine/threonine kinase, related 168)
- pimr136 (Pim proto-oncogene, serine/threonine kinase, related 136)
- pimr165 (Pim proto-oncogene, serine/threonine kinase, related 165)
- pimr135 (Pim proto-oncogene, serine/threonine kinase, related 135)
- rhoab (ras homolog gene family, member Ab)
- pimr138 (Pim proto-oncogene, serine/threonine kinase, related 138)
- pimr150 (Pim proto-oncogene, serine/threonine kinase, related 150)
- si:ch211-165a10
- pimr145 (Pim proto-oncogene, serine/threonine kinase, related 145)
- kdr (kinase insert domain receptor (a type III receptor tyrosine kinase))
- birc5b (baculoviral IAP repeat containing 5b)
- LOC796099 (serine/threonine-protein kinase pim-1-like)
- birc5a (baculoviral IAP repeat containing 5a)
- tuba1a (tubulin, alpha 1a)
- xrcc5 (X-ray repair complementing 5)
- pimr153 (Pim proto-oncogene, serine/threonine kinase, related 153)
- pimr164 (Pim proto-oncogene, serine/threonine kinase, related 164)
- cct3 (chaperonin containing TCP1, subunit 3 (gamma))
- pimr141 (Pim proto-oncogene, serine/threonine kinase, related 141)
- ntf3 (neurotrophin 3)
- mcl1b (MCL1 apoptosis regulator, BCL2 family member b)
- kita (KIT proto-oncogene, receptor tyrosine kinase a)
- ube2z (ubiquitin-conjugating enzyme E2Z)
- pimr146 (Pim proto-oncogene, serine/threonine kinase, related 146)
- pimr140 (Pim proto-oncogene, serine/threonine kinase, related 140)
- pimr148 (Pim proto-oncogene, serine/threonine kinase, related 148)
- supv3l1 (SUV3-like helicase)
- kitb (KIT proto-oncogene, receptor tyrosine kinase b)
- tiprl (TIP41, TOR signaling pathway regulator-like (S. cerevisiae))
- pimr166 (Pim proto-oncogene, serine/threonine kinase, related 166)
- pimr154 (Pim proto-oncogene, serine/threonine kinase, related 154)
- acd (ACD shelterin complex subunit and telomerase recruitment factor)
- mif (macrophage migration inhibitory factor)
- ek1 (eph-like kinase 1)
- c1ql4l (complement component 1, q subcomponent-like 4 like)
- pimr156 (Pim proto-oncogene, serine/threonine kinase, related 156)
- pimr147 (Pim proto-oncogene, serine/threonine kinase, related 147)
- ddb1 (damage specific DNA binding protein 1)
- pimr159 (Pim proto-oncogene, serine/threonine kinase, related 159)
- pimr142 (Pim proto-oncogene, serine/threonine kinase, related 142)
